negative regulation of cell growth involved in contact inhibition
Mus musculus, Gene Ontology annotations

The negative regulation of cell growth in response to increased cell density.

Identifier: GO:0060243
Parent terms: is a negative regulation of cell growth; part of contact inhibition
Aspect: biological process
Evidence codes: IEA electronic annotation; ISO sequence orthology; ISS sequence or structural similarity

Genes annotated directly (5):
- Lats2 (large tumor suppressor 2): involved in, IEA; ISO
- Stk3 (serine/threonine kinase 3): involved in, IEA; ISO
- Cdhr2 (cadherin-related family member 2): involved in, ISS; IEA; ISO
- Nf2 (neurofibromin 2): involved in, ISO
- Ywhab (tyrosine 3-monooxygenase/tryptophan 5-monooxygenase activation protein, beta polypeptide): involved in, ISO
